GO term: meiotic spindle midzone assembly
Species: Mus musculus
Database: Gene Ontology annotations
Description: The formation of the spindle midzone, the area in the center of the spindle where the spindle microtubules from opposite poles overlap, as a part of the process of meiosis.
Identifier: GO:0051257
Synonyms: meiotic spindle midzone biogenesis; meiotic spindle midzone biosynthesis; meiotic spindle midzone formation; spindle midzone assembly involved in meiosis; spindle midzone biogenesis involved in meiosis; spindle midzone biosynthesis involved in meiosis
Parent terms: is a spindle midzone assembly; is a meiotic cell cycle process; part of meiotic nuclear division
Aspect: biological process
Evidence codes: IBA biological aspect of ancestor; IMP mutant phenotype

Genes annotated directly (2):
- Incenp (inner centromere protein): involved in, IBA
- Mlh1 (mutL homolog 1): acts upstream of or within, IMP PMID:10385520
